# ZNF620 (zinc finger protein 620)

Organism: Homo sapiens
Source: ChEA3 tissue library, lymphatic
Content: genes co-expressed with the factor in samples of this tissue

Co-expressed genes (300):
PCBD2 PABIR3 ZNF724 CYP1A2 LRRC57 CREG2 ABHD1 SLC52A1 PIGP RBM43 IRGQ RBM14-RBM4 ZNF99 FNBP1P1 RRP8 RP5-961K14.2 OLA1P2 CYP3A43 AC110926.4 PTGES3L RP11-820K3.3 RP11-266L9.1 AP003068.18 FBXL18 ZNF557
DMC1 SEC14L6 TMEM105 ZNF79 MLANA BCL2L14 TMEM266 ACTR3B TRAPPC2 DAND5 PDCD6IPP2 ANKUB1 CTC-487M23.8 OPRD1 CEP76 TRNT1 THAP6 C8orf34 SLC9A4 PGBD4 CHAF1B NOTO RP11-229P13.2 TMEM41B CTD-3006G17.2
PCDHB1 METTL2A PSPN PEAK3 RP11-34P1.1 GTPBP8 AGO3 ADGRD2 UNGP1 ZNF556 BCL2L15 PLEKHD1 ZNF527 LYRM2 DCLRE1C CCDC150 RP11-390M11.1 PXMP4 DBR1 DRAXIN AC073065.3 ZNF221 L2HGDH CATSPERG CABP4
ZNF490 WDR41 AP4S1 GUSBP5 GYG2P1 TCF23 HINFP RNASEH1 ZNF808 RP11-77H9.1 AL049794.1 C2orf81 RP11-169L17.3 RP11-294O2.1 SRFBP1 AC016712.1 ZNF681 PRR19 C4orf36 NCMAP RP1L1 NDUFAF6 ALG11 NPAP1 ACTG1P9
ZNF324B SPRYD7 KCNG4 CNDP1 AIRIM BNIP3P28 DUSP28 SLC36A3 LRRFIP1P1 POLN ZNF85 HERC2P8 HERC2P5 YWHAQP5 KCTD19 AC074019.2 ZIK1 MRPS17P1 ZNF568 TATDN3 NANOGNB LRRC74B RPS20P22 ZNF430 TSPAN19
TADA2A SLC28A2 KBTBD12 RP11-849F2.10 HNRNPA3P15 CEACAM22P ADAM3A VRK2 MAGEB10 AC136289.1 RP11-111M22.2 TERB2 GLIPR1L2 NPFFR1 AC005176.2 ZP3 CA6 MED18 CHRNB1 ZNF554 RAD54L2 ZFAND6 KCNA7 IZUMO2 OTUD6A
HAP1 DTX2P1 ZNF419 VENTXP4 RP11-339B9.1 UQCRHL LDHBP1 AC105339.1 COMMD2 PCDHGB8P AC004980.10 SLC24A4 CACNG8 TAMM41 RP11-804M7.1 RP11-503N18.5 FBXO36 MTFMT EIF1AXP1 TVP23A RP1-34L19.1 RP11-209M4.1 RP11-566K19.12 LIPT1 RP11-597G23.1
RP11-449H3.3 LIN28A ZDHHC8BP XKR9 ZNF268 LLPH FOXL2NB RNF170 CTC-539A10.7 PARD6B STAG3L4 RNFT2 LGMNP1 PRSS40A RP11-382D8.5 PSEN1 ZNF208 GSTT4 MMACHC GEMIN2 AP005901.1 DHX8 TMPRSS11BNL VPS35L SLC19A4P
ZKSCAN3 CYP2D7 MS4A10 SDAD1 RP11-310N16.1 MGC2752 KLHL33 RP11-809N15.3 EFCAB5 ZNF20 OR7E94P BBS7 ZNF429 YIPF5 ZNF570 SLC35D4 ANKRD36BP1 RAB33B ALKBH4 RP11-307A17.2 ODAPH KCNK3 AP1S3 SC22CB-1E7.1 ZNF614
PRR23C HCN1 CNOT2 RPS6KA5 AC108868.3 ZNF674 KIF6 NUDT6 ACYP1 AGBL1 ETFBKMT PMCHL1 RP5-867C24.1 TMEM170A RP5-1000K24.2 THG1L CYP4F8 NEK1 RC3H2 CNOT4 SEC22A CH17-260O16.1 UBE2W CMTM6 HOOK3
BEST1 ZNF416 ACTL10 AGBL4 MOBP SBNO1 CRPPA CNIH4 MEIOC CFAP97D1 ZSCAN2 PDE11A MKRN9P ZNF180 P2RX5-TAX1BP3 UBE3D C1orf74 TLCD3B ZNF157 RP11-586D19.1 MORN3 COQ6 RBM23 GDAP2 SLC35E3
GGNBP1 ZBTB3 SLC60A1 TMEM78 CTD-2647E9.1 RP5-859M6.1 CIART RP11-365F18.3 EIF3FP3 SIRAL1 CTD-2026D20.3 NDE1P2 ZNF92 RAD51D CHIC2 RPL29P25 CRX RP11-722G7.1 MINAR2 AC008686.1 HOATZ GPR82 RP11-428G5.7 ZNF445 CTC-479C5.12
